Microtubule organizing center part
Homo sapiens, Enrichr library Jensen COMPARTMENTS

Set type: proteins located in a subcellular compartment
Resource: http://compartments.jensenlab.org/

Genes (143):
AGBL2 AGBL4 AHI1 ALDOB AURKA BBS4 BBS9 BIRC5 BLOC1S2 BRCA1 C2CD3 CAPG CCDC13 CCDC14 CCDC146 CCDC78 CCDC92 CCHCR1 CCNF CCP110 CCSAP CDK5RAP2 CEP104 CEP120 CEP128
CEP131 CEP135 CEP162 CEP164 CEP170 CEP19 CEP192 CEP20 CEP250 CEP290 CEP295 CEP41 CEP55 CEP63 CEP72 CEP76 CEP83 CEP85 CEP89 CETN1 CETN2 CETN3 CFAP20 CFAP263 CLASP1
CNTLN CNTROB CPAP CROCC DCTN1 DEUP1 DYNC2I2 DZIP1 EXOC7 FBF1 FLOT1 FTCD HAP1 HERC2 HOOK3 HSPA1A HSPA6 HTT IFT20 IFT52 IFT88 IQCB1 KATNB1 KIAA0586 KIAA0753
KIF24 KIF3A KRT18 LCK LRRCC1 MKS1 MPHOSPH9 MZT1 MZT2A MZT2B NEDD1 NEK1 NEURL4 NIN NUBP1 NUBP2 ODAD3 ODF2 OFD1 PARD6A PARP3 PAX2 PCM1 PCNT PIBF1
PLA2G3 PLK2 PLK4 POC1A POC1B POC5 RAB8A RAC1 RAN ROCK1 RP2 SASS6 SAXO1 SAXO6 SCLT1 SDCCAG8 SFI1 SIRT2 SPAG5 SPICE1 SSX2IP STARD9 STIL TCP1 TNKS
TNKS2 TOPORS TSKS TSSK2 TTBK2 TUBD1 TUBE1 TUBG1 TUBG2 TUBGCP2 TUBGCP3 TUBGCP4 TUBGCP5 TUBGCP6 WASH6P WDR62 WRAP73 ZMYND10
